Organism: Danio rerio
Source: FishEnrichr library GO Biological Process GeneRIF Predicted zscore
Set type: genes predicted for the term from their co-expression with genes already linked to it

Genes (95):
- actc2 (actin, alpha, cardiac muscle 2)
- actn2b (actinin, alpha 2b)
- amotl2a (angiomotin like 2a)
- aqp8a.1 (aquaporin 8a, tandem duplicate 1)
- bmp10 (bone morphogenetic protein 10)
- cavin1b (caveolae associated protein 1b)
- cd2ap (CD2 associated protein)
- cdh2 (cadherin 2, type 1, N-cadherin (neuronal))
- cdh5 (cadherin 5)
- cemip2 (cell migration inducing hyaluronidase 2)
- col12a1a (collagen, type XII, alpha 1a)
- col18a1a (collagen type XVIII alpha 1 chain a)
- col1a1b (collagen, type I, alpha 1b)
- col4a5 (collagen type IV alpha 5 chain)
- creb3l2 (cAMP responsive element binding protein 3 like 2)
- csnk1da (casein kinase 1, delta a)
- dlx3b (distal-less homeobox 3b)
- dtnba (dystrobrevin, beta a)
- dusp6 (dual specificity phosphatase 6)
- ehd1b (EH domain containing 1b)
- fgfrl1a (fibroblast growth factor receptor like 1a)
- foxo4 (forkhead box O4)
- fzd2 (frizzled class receptor 2)
- gapdh (glyceraldehyde-3-phosphate dehydrogenase)
- gas6 (growth arrest specific 6)
- gata5 (GATA binding protein 5)
- gata6 (GATA binding protein 6)
- gna12a (G protein subunit alpha 12a)
- heg1 (heart development protein with EGF like domains 1)
- hspb11 (heat shock protein, alpha-crystallin-related, b11)
- hspb7 (heat shock protein family B (small) member 7)
- hspg2 (heparan sulfate proteoglycan 2)
- igf2b (insulin like growth factor 2b)
- il6st (interleukin 6 cytokine family signal transduce)
- inppl1a (inositol polyphosphate phosphatase like 1a)
- ism1 (isthmin 1)
- itgb1a (integrin subunit beta 1a)
- jam3b (junctional adhesion molecule 3b)
- jupa (junction plakoglobin a)
- kcnh6a (potassium voltage-gated channel subfamily H member 6a)
- kdr (kinase insert domain receptor (a type III receptor tyrosine kinase))
- krt8 (keratin 8)
- ldb3a (LIM domain binding 3a)
- lrrc39 (leucine rich repeat containing 39)
- ltbp3 (latent transforming growth factor beta binding protein 3)
- lum (lumican)
- macf1a (microtubule actin crosslinking factor 1a)
- mcamb (melanoma cell adhesion molecule b)
- mef2ca (myocyte enhancer factor 2ca)
- mical2a (microtubule associated monooxygenase, calponin and LIM domain containing 2a)
- mmp14b (matrix metallopeptidase 14b (membrane-inserted))
- msrb3 (methionine sulfoxide reductase B3)
- mustn1b (musculoskeletal, embryonic nuclear protein 1b)
- myh10 (myosin, heavy chain 10, non-muscle)
- myo18aa (myosin XVIIIAa)
- myo18ab (myosin XVIIIA b)
- myo1cb (myosin Ic, paralog b)
- myo1ea (myosin IEa)
- net1 (neuroepithelial cell transforming 1)
- notch1b (notch receptor 1b)
- nppa (natriuretic peptide A)
- nppb (natriuretic peptide B)
- pard6gb (par-6 family cell polarity regulator gamma b)
- pgk1 (phosphoglycerate kinase 1)
- plod1a (procollagen-lysine, 2-oxoglutarate 5-dioxygenase 1a)
- plxnb2a.1 (plexin b2a, tandem duplicate 1)
- popdc1 (popeye domain cAMP effector 1)
- popdc2 (popeye domain cAMP effector 2)
- ppp2r3a (protein phosphatase 2, regulatory subunit B'', alpha)
- rab11a (RAB11a, member RAS oncogene family)
- rnf207b (ring finger protein 207b)
- rock2a (rho-associated, coiled-coil containing protein kinase 2a)
- rpl5a (ribosomal protein L5a)
- sdc2 (syndecan 2)
- slit3 (slit homolog 3 (Drosophila))
- smad1 (SMAD family member 1)
- smyd1b (SET and MYND domain containing 1b)
- sulf1 (sulfatase 1)
- tbx20 (T-box transcription factor 20)
- tgfb3 (transforming growth factor, beta 3)
- tnnt2a (troponin T type 2a (cardiac))
- tp53bp2a (tumor protein p53 binding protein, 2a)
- tp63 (tumor protein p63)
- tpm4a (tropomyosin 4a)
- trim63a (tripartite motif containing 63a)
- trpv4 (transient receptor potential cation channel, subfamily V, member 4)
- unc45b (unc-45 myosin chaperone B)
- vclb (vinculin b)
- vdac2 (voltage-dependent anion channel 2)
- vgll4b (vestigial-like family member 4b)
- wls (Wnt ligand secretion mediator)
- wwtr1 (WW domain containing transcription regulator 1)
- yap1 (Yes1 associated transcriptional regulator)
- ybx1 (Y box binding protein 1)
- zeb1b (zinc finger E-box binding homeobox 1b)

Gene set: regulation of glucose metabolic process (GO:0010906)
